ZNF705G (zinc finger protein 705G)
Homo sapiens, ChEA3 tissue library, circulatory

Content: genes co-expressed with the factor in samples of this tissue

Co-expressed genes (300):
INSC ARPP21 ZNF185 TMEM244 NLRP10 CH17-60O17.1 RP11-432M8.11 VENTXP5 RP11-737G21.1 RP11-60C6.6 TRAV34 CTD-2022H16.1 NSG1 RP11-481N16.1 CCDC179 FGF5 C6orf15 CDH8 HAPLN1 RP11-383G10.1 EFL1P2 CCK AC009238.8 CCND1 GOT2P5
RGMB SVIP WBP1LP1 RFPL4AL1 AC009237.17 AC009238.7 LCE5A CCDC9B CCDC140 SPRED3 MARCHF4 SDR42E1P3 RP11-241F15.7 RERGL RGS4 SPINK13 RP11-690C23.5 E2F7 NOC2LP2 RP11-529A4.4 NARS1P2 KCTD4 PLEKHB2 SLC17A6 DEFB103A
RP11-583F24.7 LRRC4B LLNLF-136C3.1 OR13C9 CDH6 DEFB103B PDCD1LG2 RP11-642E20.3 SLC2A2 TSLIG3A ADIPOR1 SERPINI1 SLC18A3 RFPL4A CYP1D1P CDCP1 RP11-366M4.6 MICF OR7E12P INA CPA4 CENPVL1 RP11-141O19.1 OCRL RP11-545A16.3
TFAP2D CCIN MMP1 NDUFS6P1 TMEM9B RP5-1033H2.1 DCBLD2 SERINC2 PGBD4P4 ZDHHC5 TSPY11P ATP6V1D SYT9 TMEM35A RP11-359E7.3 RP11-506K19.2 DLGAP1 CTD-3030D20.1 MRGPRE SNCB RP11-241F15.5 HS6ST3 IL36A AC079448.1 CORO1C
NCEH1 ANKRD52 KRTAP9-9 FAM86GP RP11-761N21.2 ALCAM SLC20A2 ATOSB CHST3 PEA15 THAP12P8 RGS7 OR6C1 OR13C3 ZNF299P RP11-673E1.3 UBE2Q2P12 DHDDS RP1-186E20.1 FIG4 FAM180A CCNA1 IL13RA2 TRBV11-3 RP11-308N19.5
TPRG1L ELOVL1 RNASEH2CP1 BP-2171C21.6 CFAP99 MMP14 ULBP2 CAMK2N1 GYPE PLAT MAP2K3 STXBP1 PEX19 IDS GAB4 XXBAC-BPG541D20.6 XXBAC-BCX360G3.2 XXBAC-BPG554J19.2 ZNF175 FOLR3 BCL2L13 TRPV2 RP11-241F15.1 CD59 VN1R110P
ARSJ MOAP1 ZNF883 TP53TG3F TRAV38-2DV8 PDPK1 PCDHA11 LHFPL1 SPRY2 KPLCE NDUFS5P2 FAM81B QDPR CFAP95 RTN4 LYPD1 TAS1R1 ARSK GABRA6 ITPK1 ZNF560 OR10Y1P CEACAMP8 VN1R48P CLCA1
PRR15 SLC36A1 SIGMAR1 PLPPR5 PGAP4 ADAM7 DUX4L46 SLC25A20 MS4A12 WDR1 MCFD2 GDI1 CDH10 RP11-111F5.2 NECAP1 MYADM OR2F1 RP11-73M18.2 WSB2 CTD-2313D3.1 RP11-1281K21.1 NT5C1B ERGIC1 TGFBR3L AC092566.1
NOMO1 PSG7 FMN2 GRB14 NAP1L3 KRTAP2-1 LPA OR11I1P SH3BP5L KCNU1 SH3RF1 ESX1 RAB3A UBE2Q2P11 CACNG5 VSTM2L MTCO2P21 MTF1 FNDC4 SLC20A1 ARHGAP22 SNX18P26 NEFM PAPSS2 MAP2K1
KRTAP4-8 SELENOT PCYT1A BMS1P3 NCSTN ATP6V0A1 PRKCD ZPLD1 RP11-31K23.1 GSTT2B TMEM171 GTSF1L CNIH3 ADIRF PCDHB8 PERP PCDHB5 HEY2 STK39 SRXN1 CALR4P KLC2 OXTR C1orf94 ATP13A2
CD276 MGAM INSYN2B GPR150 SRD5A2 EMC7 BAK1 BMP2 BNC1 RPS27P1 RP11-535N6.2 GRPR MTND1P22 XXBAC-BPG32J3.20 SLC35C1 EPDR1 ARF4 OR6M1 RP11-397D21.1 RP11-301M17.1 ACOT7 CETN4P SSR3 TUFT1 ATP6V1E1
TEX28 UAP1 SLC34A1 NOMO2 KRT18P54 MLLT11 GIMD1 GS1-345D13.1 DRD5P1 ASB1 VSTM5 ITGA2 RP5-1061H20.3 SERTAD2 VAMP3 TEX2 PLCB2 HSD3BP1 RP1-172H20.4 CYCSP5 TTC29 PLBD2 GNPTAB HIGD1A FCRLB
